Transcription factor: PLAG1 (PLAG1 zinc finger) (part 4 of 5)
Species: Homo sapiens
Database: UniBind robust binding sites
Method: ChIP-seq peaks with a well-placed motif match, within 1000 bases of a transcription start site; from most of the collection's experiments

Genes with a site, most supported first, continued:
AC093642.7, LINC03100, ENSG00000291147, AL034548.1, ZCCHC3, NRSN2-AS1, NRSN2, TRIB3, RBCK1, TBC1D20, CSNK2A1, TCF15, SRXN1, SCRT2, ENSG00000270299, FAM110A, PSMF1, AL110114.1, TMEM74B, ENSG00000274269, RAD21L1, FKBP1A, ENSG00000274322, MIR6869, STK35,
SNRPB, ZNF343, NOP56, MIR1292, CPXM1, PCED1A, VPS16, PTPRA, MRPS26, UBOX5, FASTKD5, LZTS3, ENSG00000289183, DDRGK1, DNAAF9, ATRN, HSPA12B, ADISSP, CDC25B, CENPB, ENSG00000274949, AP5S1, MAVS, PANK2, ENSG00000229539,
RNF24, AL356414.1, SMOX, LINC01433, PRNP, RASSF2, SLC23A2, PCNA, CDS2, LINC00658, LOC124904863, LINC00654, GPCPD1, CHGB, CRLS1, MCM8-AS1, TMX4, ENSG00000229766, AL050403.2, JAG1, BTBD3, KIF16B, ENSG00000273998, DSTN, RRBP1,
SNX5, MGME1, KAT14, PET117, SMIM26, ENSG00000284776, DTD1, LINC03125, NXT1, LINC01431, GZF1, NAPB, CST3, ENSG00000290390, ACSS1, ENTPD6, ENSG00000279322, PYGB, ABHD12, GINS1, ENSG00000227195, MIR663A, LOC107985433, FRG1BP, RNA5SP528,
HM13-AS1, ID1, ENSG00000289875, BCL2L1, TTLL9, DUSP15, PDRG1, XKR7, ENSG00000226239, TM9SF4, POFUT1, PLAGL2, KIF3B, ENSG00000287850, ASXL1, LOC101929698, NOL4L-AS1, AL133343.1, C20orf203, ENSG00000175730, COMMD7, ENSG00000285382, MAPRE1, BPIFB4, SNTA1,
CBFA2T2, ACTL10, NECAB3, AL121906.1, PXMP4, ZNF341, LOC124904890, CHMP4B, ZNF341-AS1, RALY, RALY-AS1, EIF2S2, AHCY, ITCH, ENSG00000289720, DYNLRB1, PIGU, TP53INP2, ACSS2, MMP24, ENSG00000235214, EIF6, SACK1C, GDF5, CEP250,
FER1L4, SPAG4, CPNE1, RBM12, ROMO1, NFS1, PHF20, AL035420.1, NORAD, EPB41L1, AAR2, DLGAP4, MYL9, TGIF2, DLGAP4-AS1, TGIF2-RAB5IF, ENSG00000289373, MTCL2, SAMHD1, RBL1, AL136172.1, SRC, BLCAP, AL109614.1, VSTM2L,
TGM2, BPI, ENSG00000235408, SNHG17, SNORA71D, SNHG11, RALGAPB, ARHGAP40, SLC32A1, SACK1D, DHX35, ENSG00000261431, AL023803.3, MAFB, TOP1, PLCG1, PLCG1-AS1, MIR6871, ZHX3, LPIN3, EMILIN3, CHD6, SRSF6, ENSG00000288000, L3MBTL1,
SGK2, MYBL2, TOX2, FITM2, HNF4A-AS1, TTPAL, ADA, CCN5, LINC01260, YWHAB, AL008725.1, TOMM34, ENSG00000233352, RBPJL, SDC4, DBNDD2, PIGT, DNTTIP1, WFDC3, TNNC2, SNX21, ACOT8, ZSWIM3, CTSA, NEURL2,
PLTP, ZNF335, SLC12A5, SLC12A5-AS1, CDH22, ELMO2, TP53RK, ENSG00000271784, SLC2A10, EYA2-AS1, LOC101927377, ENSG00000289329, ENSG00000289895, ENSG00000224565, NCOA3, LINC00494, PREX1, ARFGEF2, CSE1L, CSE1L-DT, STAU1, ZNFX1, ZFAS1, SNORD12C, ENSG00000274760,
ENSG00000277830, KCNB1, PTGIS, B4GALT5, SLC9A8, SPATA2, RNF114, SNAI1, UBE2V1, PEDS1, PEDS1-UBE2V1, AL161937.1, LINC01275, CEBPB, CEBPB-AS1, LINC01270, LINC01271, PTPN1, RIPOR3, PARD6B, BCAS4, ADNP, ADNP-AS1, DPM1, MOCS3,
KCNG1, NFATC2, ZFP64, AC006076.1, PFDN4, TFAP2C, AL157414.2, BMP7, LOC112268270, SPO11, RAE1, AL109955.2, PMEPA1, NKILA, ANKRD60, RAB22A, ENSG00000291067, STX16, STX16-NPEPL1, MIR298, AL132655.2, MIR296, GNAS, NELFCD, ENSG00000285091,
CTSZ, TUBB1, PRELID3B, AL389889.2, PHACTR3, SYCP2, FAM217B, PPP1R3D, MIR1257, TAF4, LOC105372705, LSM14B, ENSG00000289236, PSMA7, SS18L1, MTG2, ENSG00000289537, ENSG00000130703, ADRM1, AL354836.1, LAMA5-AS1, LAMA5, RPS21, RPS21-DT, CABLES2,
RBBP8NL, LOC105372710, GATA5, MIR1-1HG, MIR133A2, RPL7P3, ENSG00000273812, ENSG00000289634, AL450469.1, ENSG00000232121, SLCO4A1, AL357033.3, NTSR1, ENSG00000223669, LINC00659, MRGBP, OGFR, COL9A3, TCFL5, DIDO1, AL117379.1, GID8, AL096828.5, AL096828.1, YTHDF1,
BIRC7, MIR3196, NKAIN4, ARFGAP1, COL20A1, CHRNA4, KCNQ2, EEF1A2, LOC105372725, PPDPF, PTK6, AL121829.2, FNDC11, HELZ2, GMEB2, MHENCR, TNFRSF6B, ARFRP1, ZGPAT, ENSG00000273154, ENSG00000273047, SLC2A4RG, ENSG00000231208, ZBTB46, DNAJC5,
UCKL1, ZNF512B, SAMD10, PRPF6, C20orf204, TCEA2, MIR6813, OPRL1, RGS19, LKAAEAR1, MYT1, NPBWR2, PCMTD2, AC079801.1, RNA5-8SN2, ENSG00000279579, LINC01667, AP003900.1, TPTE, ANKRD20A11P, HSPA13, NRIP1, USP25, CXADR, BTG3,
C21orf91, MRPL39, ATP5PF, GABPA, APP, APP-DT, HEMK2, RWDD2B, USP16, AF129075.2, CCT8, ENSG00000156273, SOD1, ENSG00000234509, MIS18A, MIS18A-AS1, URB1, ENSG00000256073, CFAP298, CFAP298-TCP10L, SYNJ1, PAXBP1-AS1, PAXBP1, EPCIP-AS1, OLIG1,
ENSG00000229086, IFNAR2, IFNAR2-IL10RB, ENSG00000223799, IL10RB, IFNAR1, ENSG00000289238, IFNGR2, ENSG00000289939, GART, SON, MIR6501, DONSON, ITSN1, SLC5A3, MRPS6, ENSG00000272657, RCAN1, ENSG00000288711, ENSG00000159216, SETD4, ENSG00000236677, CBR1, ENSG00000289001, ENSG00000226054,
CBR3, CBR3-AS1, DOP1B, MORC3, AP000692.2, CHAF1B, CLDN14-AS1, ENSG00000289221, SIM2, HLCS, HLCS-AS1, AP001432.1, VPS26C, AP001412.1, DYRK1A, AP001437.1, AP001437.2, AP001407.1, DSCR10, LOC100288590, ETS2, ENSG00000205622, ENSG00000235888, PSMG1, BRWD1,
ENSG00000255568, HMGN1, LCA5L, SH3BGR, BACE2, MIR3197, ENSG00000184012, AP001610.3, RIPK4, ENSG00000289513, PRDM15, C2CD2, ZBTB21, ZNF295-AS1, TFF1, RSPH1, RSPH1-DT, SLC37A1, AP001625.2, PDE9A, NDUFV3, PKNOX1, ENSG00000237864, AP001046.1, HSF2BP,
RRP1B, PDXK, ENSG00000281420, AP001053.1, CSTB, RRP1, AATBC, AGPAT3, ENSG00000289546, ENSG00000288593, TRAPPC10, AIRE, PFKL, AP001062.1, CFAP410, AP001062.2, AP001063.1, TRPM2, LOC124905069, LRRC3, LRRC3-DT, TSPEAR-AS1, KRTAP10-2, KRTAP10-7, TSPEAR,
UBE2G2, ENSG00000236519, SUMO3, PTTG1IP, ENSG00000289009, ITGB2, ITGB2-AS1, AL844908.1, SLX9, LINC01547, LINC00165, ADARB1, SSR4P1, POFUT2, ENSG00000223768, ENSG00000288842, COL18A1, MIR6815, SLC19A1, ENSG00000288885, LINC01694, PCBP3, AJ011931.1, AJ011931.2, AJ239328.1,
LOC101928796, AP001476.1, AP001476.2, COL6A2, ENSG00000227438, FTCD, SPATC1L, AP001469.1, LSS, MCM3AP-AS1, MCM3AP, YBEY, C21orf58, PCNT, DIP2A, ENSG00000289421, PRMT2, ENSG00000289511, ENSG00000283023, ENSG00000225293, CCT8L2, AP000547.4, AP000547.3, TPTEP1, ENSG00000273244,
GAB4, ENSG00000290931, IL17RA, TMEM121B, LINC01664, HDHD5, HDHD5-AS1, ADA2, CECR2, BCL2L13, ATP6V1E1, MICAL3, BCRP7, ENSG00000270393, FAM246C, CA15P1, AC004461.2, DGCR2, AC004471.1, CLTCL1, ENSG00000287146, HIRA, MRPL40, ENSG00000281548, AC000067.1,
SEPTIN5, COMT, TXNRD2, TRMT2A, RANBP1, SNORA77B, DGCR6L, AC007663.3, ZNF74, KLHL22, SLC9A3P2, ENSG00000229107, TMEM191A, CRKL, HIC2, MPPE1P2, IGLV4-69, ENSG00000263366, ENSG00000286129, IGLV1-51, IGLV5-45, IGLV1-40, ENSG00000253329, AC244250.4, IGLC1,
IGLC2, ENSG00000215478, ZDHHC8BP, AP000345.3, ZNF70, CHCHD10, DERL3, MIF, CABIN1, SUSD2, SPECC1L, ENSG00000215464, SPECC1L-ADORA2A, ADORA2A, SNRPD3, GUCD1, GGT1, LRRC75B, ENSG00000237601, KIAA1671, LRP5L, ASPHD2, HPS4, SRRD, TPST2,
CRYBB1, ENSG00000289489, MN1, CCDC117, XBP1, Z93930.2, ZNRF3, KREMEN1, EMID1, RHBDD3, EWSR1, GAS2L1, NEFH, AC000035.1, THOC5, NIPSNAP1, NF2, ASCC2, MTMR3, LIF, LIF-AS2, OSM, RNF215, SEC14L6, ENSG00000225774,
PES1, TCN2, SLC35E4, DUSP18, OSBP2, MORC2, TUG1, RN7SL633P, SMTN, SELENOM, PATZ1, ENSG00000213888, DRG1, EIF4ENIF1, AL096701.4, SFI1, PISD, DEPDC5, ENSG00000285404, YWHAH, YWHAH-AS1, FBXO7, TIMP3, HMGXB4, Z82244.1,
MCM5, RASD2, RBFOX2, Z95114.4, APOL4, MYH9, AL022313.2, TXN2, FOXRED2, EIF3D, MPST, TST, RAC2, CARD10, CDC42EP1, GGA1, SH3BP1, ENSG00000285304, PDXP-DT, PDXP, LGALS1, TRIOBP, H1-0, GCAT, ANKRD54,
MIR658, MICALL1, SOX10, POLR2F-AS1, AL031587.4, PLA2G6, MAFF, TMEM184B, CSNK1E, TPTEP2-CSNK1E, ENSG00000291015, KCNJ4, KDELR3, DDX17, CBY1, FAM227A, TOMM22, ENSG00000228274, JOSD1, GTPBP1, SUN2, DNAL4, NPTXR, APOBEC3G, PDGFB,
AL031590.1, RPL3, SNORD43, MIEF1, TNRC6B, ENSG00000261202, SGSM3, MIR1281, EP300-AS1, RANGAP1, ZC3H7B, TEF, TOB2, ENSG00000289841, PHF5A, ACO2, POLR3H, PMM1, SNU13, C22orf46P, CCDC134, SREBF2, MIR33A, SHISA8, TNFRSF13C,
CENPM, SEPTIN3, WBP2NL, TCF20, ENSG00000182057, LINC01315, RRP7A, POLDIP3, Z93241.1, RNU12, CYB5R3, ARFGAP3, PACSIN2, MCAT, TSPO, TTLL12, LINC01639, SAMM50, PARVB, RTL6, PRR5, PRR5-ARHGAP8, ARHGAP8, PHF21B, NUP50,
NUP50-DT, AL008718.2, ATXN10, LOC107985535, LOC730668, PPARA, CDPF1, ENSG00000289858, GTSE1, GTSE1-DT, CELSR1, ENSG00000288754, CERK, TBC1D22A, TRCR1, Z97192.4, BRD1, ALG12, CRELD2, BX539320.1, PANX2, TRABD, SELENOO, TRABD-AS1, TUBGCP6,
ENSG00000288871, MAPK12, MAPK11, PLXNB2, DENND6B, PPP6R2, SBF1, ADM2, NCAPH2, LMF2, SCO2, TYMP, KLHDC7B, CHKB, CHKB-DT, TRNT1, CRBN, SETMAR, ENSG00000144455, LOC124906209, BHLHE40, BHLHE40-AS1, ARL8B, EDEM1, AC026202.2,
AC026202.3, ENSG00000224808, AC037193.1, THUMPD3, AC026191.1, SETD5, THUMPD3-AS1, LHFPL4, MTMR14, OGG1, TADA3, ARPC4, ARPC4-TTLL3, TTLL3, RPUSD3, JAGN1, IL17RC, ENSG00000288550, CRELD1, PRRT3-AS1, PRRT3, EMC3, ENSG00000180385, ENSG00000291224, FANCD2,
ENSG00000291078, FANCD2OS, VHL, IRAK2, SEC13, ATP2B2, LINC00606, ENSG00000287964, HRH1, LOC102723663, VGLL4, TSEN2, RAF1, ENSG00000290072, TMEM40, CAND2, RPL32, SNORA7A, IQSEC1, ENSG00000223398, ENSG00000238138, HDAC11, HDAC11-AS1, FBLN2, LINC00620,
WNT7A, FGD5P1, CHCHD4, TMEM43, XPC, LSM3, SLC6A6, RNU6-905P, GRIP2, AC090952.2, LINC02011, NR2C2, FGD5-AS1, MRPS25, RBSN, ENSG00000289750, CAPN7, COL6A4P1, EAF1, METTL6, ANKRD28, AC090945.1, PLCL2, TBC1D5, LOC105376975,
SATB1, ENSG00000228956, RAB5A, EFHB, KAT2B, SGO1, ENSG00000231304, UBE2E2, UBE2E2-DT, UBE2E1, ENSG00000223791, RPL15, NKIRAS1, NR1D2, THRB, ENSG00000228791, ENSG00000265028, ENSG00000272554, RARB, TOP2B, MIR4442, NGLY1, NEK10, AC099535.2, SLC4A7,
CMC1, AZI2, ZCWPW2, ENSG00000283563, RBMS3, TGFBR2, OSBPL10, ZNF860, GPD1L, CMTM8, AC097639.1, CMTM7, CMTM6, CNOT10, TRIM71, GLB1, TMPPE, CRTAP, SUSD5, FBXL2, LOC124909362, UBP1, CLASP2, TRANK1, LRRFIP2,
ENSG00000290046, ITGA9, CTDSPL, ITGA9-AS1, VILL, PLCD1, ACAA1, MYD88, XYLB, ACVR2B, SCN5A, WDR48, SCN11A, GORASP1, TTC21A, MIR6822, CSRNP1, AC092053.2, RPSA, EIF1B, ENTPD3-AS1, RPL14, ZNF621, CTNNB1, ULK4,
TRAK1, CCK, VIPR1, ENSG00000232354, SS18L2, SEC22C, ENSG00000289558, NKTR, ZBTB47, ENSG00000230084, HHATL, POMGNT2, SNRK, RPL18AP9, ABHD5, AC006058.3, TOPAZ1, TCAIM, AC104187.1, ZNF445, ZNF852, ZNF660, ENSG00000186448, ENSG00000233509, ZNF35,
ENSG00000236869, KIAA1143, KIF15, AC098649.1, CLEC3B, TMEM158, LARS2, LIMD1, SLC6A20, ENSG00000288720, FYCO1, ENSG00000288717, LRRC2-AS1, ENSG00000288718, PRSS50, ENSG00000188086, ENSG00000206549, ENSG00000226074, ENSG00000284672, PRSS42P, PTH1R, MYL3, NBEAL2, CCDC12, SETD2,
ENSG00000227398, KIF9, KLHL18, ELP6, CSPG5, SMARCC1, DHX30, MAP4, CDC25A, ZNF589, NME6, ENSG00000289043, ENSG00000164053, AC134772.1, PFKFB4, COL7A1, UQCRC1, SLC26A6, CELSR3, ENSG00000228350, NCKIPSD, PRKAR2A, PRKAR2A-AS1, ARIH2, ARIH2OS,
WDR6, DALRD3, QRICH1, ENSG00000290315, CCDC71, KLHDC8B, RHOA, TCTA, ENSG00000290318, DAG1, BSN, BSN-DT, APEH, GMPPB, IP6K1, MIR5193, TRAIP, CAMKV, MST1R, AC105935.1, MON1A, SEMA3F, SEMA3F-AS1, MIR5787, LINC03143,
HYAL3, NAA80, HYAL2, RASSF1, RASSF1-AS1, ENSG00000235058, TMEM115, CACNA2D2, HEMK1, AC096920.1, CISH, MAPKAPK3, DOCK3, MIR4787, MANF, ENSG00000288988, RBM15B, DCAF1, TEX264, LOC124906237, PARP3, RRP9, ABHD14B, ENSG00000272762, ACY1,
DUSP7, ALAS1, TLR9, TWF2-DT, TWF2, WDR82, PHF7, BAP1, NISCH, NT5DC2, UQCC5, GNL3, PBRM1, STIMATE, STIMATE-MUSTN1, PRKCD, TKT, DCP1A, TASOR, ARHGEF3, SPATA12, AC097358.2, DENND6A, DENND6A-DT, SLMAP,
ABHD6, RPP14, HTD2, PXK, PDHB, KCTD6, AC116036.2, THOC7, ATXN7, SCAANT1, PSMD6, SLC25A26, SUCLG2, SUCLG2-DT, EOGT, ENSG00000244513, TMF1, ARL6IP5, MITF, AC097634.2, FOXP1, EIF4E3, ENSG00000163602, PPP4R2, FAM86DP,
LINC02018, DUX4L26, RPL23AP49, GBE1, CHMP2B, CGGBP1, ZNF654, LOC128031834, C3orf38, CRYBG3, ENSG00000282527, CLDND1, CLDND1-AS1, CPOX, FILIP1L, TFG, PCNP, ZBTB11, ZBTB11-AS1, NFKBIZ, CD47, IFT57, CIP2A, DZIP3, SLC35A5,
ATG3, RMP64, NEPRO-AS1, USF3, ATP6V1A, NAA50, AC108693.2, ZDHHC23, AC128687.2, QTRT2, CCDC191, IGSF11, B4GALT4, ARHGAP31-AS1, POGLUT1, ADPRH, ENSG00000272967, GSK3B-DT, LRRC58, BTNL12P, KPNA1, LOC107984000, PARP9, DTX3L, HSPBAP1,
SLC49A4, PDIA5, HACD2, ENSG00000239523, UMPS, ENSG00000288713, ITGB5, HEG1, ZNF148, ENSG00000289324, OSBPL11, FAM86JP, LINC02614, AC092903.2, SLC41A3, SLC41A3-AS1, KLF15, ZXDC, TXNRD3, CHCHD6, PLXNA1, ENSG00000243016, PRR20G, SEC61A1, RNU2-37P,
RUVBL1-AS1, RUVBL1, DNAJB8-AS1, GATA2, ENSG00000244300, RPN1, ACAD9, ACAD9-DT, CNBP, LOC105374101, COPG1, HMCES, AC137695.3, H1-10, EFCAB12, PLXND1, CARMIL2P1, TMCC1, TMCC1-DT, ENSG00000249846, FAM86HP, ATP2C1, NUDT16L2P, NUDT16-DT, DNAJC13,
TMEM108, CDV3, RYK, PPP2R3A, MSL2, PCCB, STAG1, STAG1-DT, NCK1, NCK1-DT, DBR1, MRAS, FAIM, PIK3CB, FOXL2, FOXL2NB, COPB2, COPB2-DT, NMNAT3, SLC25A36, PXYLP1, ENSG00000249540, RNF7, ENSG00000285558, ATP1B3,
TFDP2, GK5, ATR, TRPC1, AC072028.1, PCOLCE2, PAQR9, PAQR9-AS1, ENSG00000244171, DIPK2A, PLSCR2, PLSCR1, ZIC1, GYG1, HLTF, HLTF-AS1, HPS3, PFN2, SERP1, EIF2A, SELENOT, SIAH2, ENSG00000289005, MBNL1, P2RY1,
RAP2B, AC117394.2, ENSG00000289885, MISO1, ENSG00000240875, LEKR1, LINC00881, ENSG00000289409, CCNL1, RSRC1, GFM1, MFSD1, AC080013.5, IL12A, C3orf80, IL12A-AS1, IFT80, SMC4, TRIM59, TRIM59-IFT80, PPM1L, ENSG00000260572, NMD3, PDCD10, GOLIM4,
MECOM, MYNN, LRRC34, LRRIQ4, SEC62, FHL1P1, GPR160, PRKCI, SKIL, TNIK, LOC102724479, ENSG00000279673, PLD1, FNDC3B, TBL1XR1, PIK3CA, PIK3CA-DT, ENSG00000240429, ZNF639, MFN1, GNB4, ACTL6A, USP13, FXR1, SOX2,
ENSG00000289435, ATP11B, ENSG00000240063, DCUN1D1, MCCC1, LAMP3, B3GNT5, MCF2L2, SNHG33, KLHL24, YEATS2, EIF2B5, ENSG00000272721, DVL3, AP2M1, ABCF3, VWA5B2, ECE2, PSMD2, EIF4G1, FAM131A, CLCN2, POLR2H, THPO, CHRD,
EPHB3, MAGEF1, LOC107986163, VPS8, TMEM41A, TMEM41A-DT, SENP2, ETV5, DNAJB11, TBCCD1, EIF4A2, AC112907.3, RFC4, AC112907.1, MCF2L2P1, ENSG00000289971, ST6GAL1, RPL39L, BCL6-AS1, ENSG00000290021, BCL6, ENSG00000289331, CCDC50, OPA1, EEF1A1P23,
LINC02026, LOC102724877, ENSG00000289385, CPN2, ENSG00000231770, TMEM44, ENSG00000229334, XXYLT1-AS1, LOC124909475, ACAP2, PPP1R2, AC069213.1, SDHAP2, AC233280.1, MUC20, MUC4, TNK2, ENSG00000289747, SDHAP1, LINC00885, PCYT1A, DYNLT2B, TM4SF19-AS1, ENSG00000272741, UBXN7,
UBXN7-AS1, NAA50P2, AC092933.2, ENSG00000232065, NRROS, ENSG00000288990, PIGX, CEP19, PAK2, SENP5, ENSG00000289446, NCBP2, NCBP2AS2, PIGZ, MELTF-AS1, MELTF, DLG1, DLG1-AS1, BDH1, RUBCN, FYTTD1, LRCH3, DRC9, LMLN, ENSG00000226435,
ENSG00000291192, ZNF595, ZNF721, ABCA11P, PIGG, PDE6B, ENSG00000242686, ATP5ME, MYL5, SLC49A3, PCGF3, PCGF3-AS2, AC139887.1, CPLX1, AC139887.3, TMEM175, GAK, DGKQ, IDUA, SLC26A1, FGFRL1, AC019103.1, ENSG00000273179, CTBP1, CTBP1-DT,
MAEA, AC147067.1, FAM53A, SLBP, TACC3, TMEM129, LETM1, NSD2, NELFA, NICOL1, ASPNAT, POLN, HAUS3, ENSG00000290263, ZFYVE28, CFAP99, RNF4, FAM193A, TNIP2, SH3BP2, ADD1, SLC75A1, ENSG00000249673, NOP14, GRK4,
HTT, HTT-AS, MSANTD1, RGS12, HGFAC, ENSG00000286900, DOK7, LRPAP1, ADRA2C, FAM86EP, ENSG00000253917, LYAR, ZBTB49, MSX1, STK32B, JAKMIP1, C4orf50, JAKMIP1-DT, WFS1, PPP2R2C, MRFAP1, MRFAP1L2, LINC02482, MRFAP1L1, BLOC1S4,
KIAA0232, TBC1D14, AC097382.3, TADA2B, CFAP184, GRPEL1, AFAP1, LOC389199, ABLIM2, ENSG00000290015, SH3TC1, ACOX3, TRMT44, AC105345.1, GPR78, CPZ, HMX1, FAM86KP, LOC105369250, AC105916.1, WDR1, RNA5SP155, ENSG00000289865, ZNF518B, ENSG00000287154,
RAB28, NKX3-2, ENSG00000246095, CPEB2, CPEB2-DT, FBXL5, ZBED11, ENSG00000288606, TAPT1, TAPT1-AS1, QDPR, LAP3, NCAPG, DCAF16, PACRGL, CCDC149, PI4K2B, ZCCHC4, ANAPC4, SEL1L3, RBPJ, STIM2, STIM2-AS1, PGCKA1, RELL1,
KLF3, ENSG00000231160, FAM114A1, MIR574, KLHL5, WDR19, ENSG00000249207, RFC1, UGDH, UGDH-AS1, UBE2K, PDS5A, N4BP2, ENSG00000205794, RBM47, UCHL1, TMEM33, ENSG00000249771, SLC30A9, ATP8A1, ENSG00000260519, GABRB1, NIPAL1, CNGA1, SLAIN2,
ZAR1, DCUN1D4, SGCB, USP46, USP46-DT, CHIC2, ENSG00000287534, SRD5A3, ENSG00000288695, CLOCK, NMU, EXOC1, CEP135, CRACD, PAICS, PPAT, SRP72, ENSG00000289393, SPMAP2L, REST, POLR2B, NOA1, CENPC, UBA6, UBA6-DT,
GRSF1, MOB1B, MOB1B-AS1, DCK, ADAMTS3, COX18, ANKRD17, ANKRD17-DT, MTHFD2L, AC093677.2, AREG, RCHY1, THAP6, NAAA, ART3, NUP54, ENSG00000286074, SCARB2, FAM47E, FAM47E-STBD1, CCNI, ENSG00000289496, CCNG2, CNOT6L, ENSG00000289379,
ANXA3, BMP2K, BMP2K-DT, PAQR3, ENSG00000249307, PRDM8, RASGEF1B, ENSG00000284516, ENOPH1, HNRNPDL, SEC31A, THAP9, THAP9-AS1, ABRAXAS1, GPAT3, CDS1, WDFY3, WDFY3-AS2, C4orf36, AFF1, KLHL8, ABCG2, PPM1K, PPM1K-DT, HERC5,
PYURF, PIGY, PIGY-DT, HERC3, NAP1L5, TIGD2, SMARCAD1, SMARCAD1-DT, RAP1GDS1, ENSG00000214559, ENSG00000289532, TSPAN5, ENSG00000260641, EIF4E, AC019131.1, METAP1, ADH5, LOC100507053, LAMTOR3, DNAJB14, H2AZ1, ENSG00000245322, SLC39A8, NFKB1, AF213884.3,
UBE2D3, ENSG00000246560, CISD2, SLC9B1, SLC9B2, CENPE, PPA2, PAPSS1, CYP2U1, CYP2U1-AS1, HADH, LEF1, LEF1-AS1, COL25A1, COL25A1-DT, SEC24B, SEC24B-AS1, MCUB, CASP6, PLA2G12A, GAR1, GAR1-DT, ENSG00000288913, ELOVL6, FAM241A,
AP1AR, ENSG00000260526, ZGRF1, LARP7, ANK2, UGT8, SNHG8, SNORA24, METTL14, METTL14-DT, ARLN, GTF2IP12, ENSG00000291203, MAD2L1, ENSG00000250938, ANXA5, BLTP1, AC053545.1, AFG2A, NUDT6, SPRY1, ANKRD50, ENSG00000248491, INTU, HSPA4L,
MFSD8, ABHD18, LARP1B, ENSG00000248394, PGRMC2, JADE1, LINC02377, PABPC4L, NOCT, ELF2, ENSG00000288785, RAB33B, RAB33B-AS1, ENSG00000145391, RNF150, NOAZFP, USP38, USP38-DT, GAB1, SMARCA5, ENSG00000245112, ENSG00000151611, LSM6, ARHGAP10, DCLK2,
LRBA, FHIP1A, FHIP1A-DT, GATB, FBXW7, MIR4453HG, MIR4453, ARFIP1, TIGD4, ENSG00000287642, MND1, TLR2P1, TLR2, RNF175, CTSO, ETFDH, C4orf46, PPID, FNIP2, RAPGEF2, NAF1, NPY5R, TMA16, TMEM192, KLHL2,
NEK1, ENSG00000198948, GALNT7, GALNT7-DT, SAP30, SAP30-DT, HAND2-AS1, WDR17, SPATA4, SPCS3, SPCS3-AS1, ENSG00000289149, NEIL3, AGA, DCTD, WWC2, WWC2-AS2, CDKN2AIP, ING2, TRAPPC11, RWDD4, AC107222.2, IRF2, AC099343.2, IRF2-DT,
AC099343.4, CASP3, PRIMPOL, CENPU, ACSL1, ENSG00000286256, SLC25A4, SNX25, CFAP97, LRP2BP, ANKRD37, CCDC110, ENSG00000249679, CYP4V2, FLJ38576, FAT1, FRG1, FRG1-DT, PLEKHG4B, LRRC14B, AC021087.4, SDHA, CCDC127, ENSG00000286001, ENSG00000248925,
PDCD6, PDCD6-AHRR, AHRR, EXOC3, ENSG00000221990, SLC9A3-OT1, ENSG00000225138, SLC9A3, ENSG00000250385, CEP72, ENSG00000249650, AC026740.1, ZDHHC11B, LOC124906471, BRD9, TRIP13, LOC124900931, AC116351.2, NKD2, MIR4635, SLC12A7, TERLR1, SLC6A19, ENSG00000287486, TERT,
CLPTM1L, ENSG00000286388, MTCO2P32, LINC01511, ENSG00000279908, SLC6A3, LPCAT1, ENSG00000271119, ENSG00000291055, ENSG00000188002, SDHAP3, ENSG00000288549, MRPL36, ENSG00000250417, IRX4, IRX4-DT, LOC124901165, AC126768.3, ENSG00000275733, ENSG00000289075, ENSG00000248118, RN7SKP73, ICE1, ICE1-DT, MED10,
ENSG00000287031, UBE2QL1, NSUN2, SRD5A1, LINC02236, CFAP90, MTRR, FASTKD3, LINC02226, MIR4458HG, AC091965.1, ENSG00000279075, SEMA5A, SNHG18, CCT5, ATPSCKMT, MARCHF6, MARCHF6-DT, ROPN1L, ENSG00000250600, LINC02213, ENSG00000278865, ENSG00000279979, DAP, DAP-DT,
LINC01194, LOC105374655, DNAH5, TRIO, OTULINL, OTULIN, OTULIN-DT, ANKH, ENSG00000272057, ZNF622, ENSG00000289112, H3P20, AC008825.1, ENSG00000259786, ENSG00000270495, PDZD2, GOLPH3, ENSG00000272086, MTMR12, ZFR, SUB1, AMACR, ENSG00000289791, ENSG00000215156, ENSG00000290548,
RAI14, AC025754.1, SKP2, LMBRD2, NADK2, SLC1A3-AS1, NIPBL, NIPBL-DT, CPLANE1, CPLANE1-AS1, GDNF, ENSG00000248587, LIFR, LIFR-AS1, RICTOR, ENSG00000289196, DAB2, ENSG00000289699, PTGER4, ENSG00000289540, TTC33, PRKAA1, ENSG00000288911, OXCT1, ENSG00000248668,
RIMOC1, FBXO4, AC008875.3, ZBTB35, HMGCS1, TMEM267, AC114956.3, PAIP1, NNT, ENSG00000248092, MRPS30, MRPS30-DT, MOCS2, MOCS2-DT, SNX18, CCNO, CCNO-DT, PLPP1, SLC38A9, MAP3K1, SETD9, MIER3, GPBP1, ENSG00000289152, DEPDC1B,
ENSG00000287434, ELOVL7, SMIM15, ENSG00000251279, ZSWIM6, ENSG00000288936, KIF2A, ENSG00000288643, DIMT1, IPO11, TRIM23, TRAPPC13, SHLD3, NLN, SGTB, ERBIN, ENSG00000269961, MAST4, PIK3R1, ENSG00000248884, CCNB1, AC010273.2, CENPH, ENSG00000280187, CCDC125,
AK6, RAD17, TAF9, BDP1, MRPS27, TNPO1, ENSG00000249085, FCHO2, ENSG00000272081, LOC340090, FOXD1, ENSG00000251604, ENC1, HEXB, NSA2, GFM2, GCNT4, ANKRD31, HMGCR, AC008897.2, ENSG00000251107, IQGAP2, F2R, ENSG00000225407, AGGF1,
ENSG00000285000, ARSB, DMGDH, BHMT2, HOMER1, TENT2, THBS4, SERINC5, ENSG00000288741, ZFYVE16, ENSG00000289317, MSH3, DHFR, SSBP2, ATG10, RPS23, RASA1, CETN3, CETN3-AS1, POLR3G, MBLAC2, LYSMD3, ADGRV1, AC123595.1, AC123595.2,
RPS18P7, AC008799.2, ARRDC3-AS1, MCTP1, RFESD, RHOBTB3, LNPEP, AC009126.1, RIOK2, AC008883.3, CHD1, LOC100289230, RPS9P3, FAM174A, FAM174A-DT, MACIR, NUDT12, FBXL17, ENSG00000286503, ENSG00000272523, ENSG00000289260, FER, MAN2A1, WDR36, AC008572.1,
STARD4, STARD4-AS1, ENSG00000224032, SNORA13, EPB41L4A, EPB41L4A-DT, REEP5, YTHDC2, TRIM36, FEM1C, TICAM2, ENSG00000249249, ATG12, AP3S1, DTWD2, DMXL1, ENSG00000249494, SNCAIP, ENSG00000272139, SNX2, SNX24, PPIC, ENSG00000249996, CSNK1G3, ENSG00000288766,
PHAX, LMNB1, LMNB1-DT, MARCHF3, PRRC1, SLC12A2, SLC27A6, ISOC1, HINT1, FNIP1, ENSG00000273217, ENSG00000279584, ACSL6, ENSG00000231585, ENSG00000281938, AC063976.1, P4HA2, SLC22A4, ENSG00000197536, ENSG00000283782, IRF1, RAD50, IL13, TH2LCRR, KIF3A,
SEPTIN8, SOWAHA, SHROOM1, GDF9, UQCRQ, ZCCHC10, ENSG00000287054, ENSG00000288758, C5orf15, VDAC1, AC008608.2, SKP1, PPP2CA, MIR3661, ENSG00000270177, ENSG00000272772, XTBD1, LINC01843, JADE2, SAR1B, SEC24A, CAMLG, DDX46, C5orf24, TXNDC15,
MACROH2A1, AC026691.1, AC034206.1, LOC107986453, SMAD5, ENSG00000275646, ENSG00000277524, HNRNPA0, PKD2L2, ENSG00000250159, FAM13B, ENSG00000246323, ENSG00000120709, CDC25C, KDM3B, EGR1, ENSG00000289267, ETF1, ENSG00000289155, HSPA9, CTNNA1, CTNNA1-AS1, SIL1, PROB1, SPATA24,
DNAJC18, STING1, UBE2D2, AC008667.1, PSD2-AS1, PSD2, NRG2, CYSTM1, ANKHD1, ANKHD1-DT, ANKHD1-EIF4EBP3, EIF4EBP3, SRA1, APBB3, SLC35A4, MIR6831, TMCO6, WDR55, VTRNA1-3, TAF7, ENSG00000288095, PCDHGA4, RELL2, HDAC3, ARAP3,
ENSG00000289478, PCDH1, DELE1, RNF14, NDFIP1, ARHGAP26, NR3C1, PRELID2, LARS1, TCERG1, FBXO38, ENSG00000247199, SH3TC2, MIR584, SH3TC2-DT, ABLIM3, PCYOX1L, ENSG00000253618, ENSG00000249669, CSNK1A1, PPARGC1B, SLC26A2, HMGXB3, TIGD6, CAMK2A,
TCOF1, ENSG00000254333, ENSG00000253852, SYNPO, SMIM3, IRGM, ZNF300, TNIP1, ENSG00000289970, CCDC69, GM2A, ATOX1, G3BP1, LOC100652758, GALNT10, SAP30L, SAP30L-AS1, LARP1, CNOT8, CYFIP2, ENSG00000253653, NIPAL4, ENSG00000285868, ADAM19, LSM11,
CLINT1, RNF145, AC134043.2, C1QTNF2, SLU7, CCNG1, ENSG00000254186, HMMR, NUDCD2, MAT2B, FBLL1, PANK3, DOCK2, TLX3, ENSG00000275038, NPM1, FGF18, FBXW11, ENSG00000288799, UBTD2, NEURL1B, DUSP1, LOC105377730, ERGIC1, RPL26L1,
RPL26L1-AS1, CREBRF, BOD1, SFXN1, CPLX2, KIAA1191, ARL10, CLTB, RNF44, CDHR2, RN7SL684P, GPRIN1, TSPAN17, AC113391.2, LINC01574, UNC5A, UIMC1, ZNF346, FGFR4, NSD1, RAB24, PRELID1, MXD3, LMAN2, GRK6,
PRR7, ENSG00000246334, DBN1, ENSG00000248996, PDLIM7, DOK3, FAM193B, ENSG00000272459, B4GALT7, N4BP3, NHP2, ENSG00000289726, HNRNPAB, ENSG00000289390, PHYKPL, COL23A1, CLK4, ZNF354B, ZFP2, ZNF879, AC109479.3, RUFY1, HNRNPH1, CANX, HMGB3P22,
MAML1, MGAT4B, TBC1D9B, RASGEF1C, MAPK9, MAPK9-DT, GFPT2, CNOT6, SCGB3A1, FLT4, MGAT1, LINC00847, HEIH, ZFP62, LINC01962, ENSG00000250222, ENSG00000250900, TRIM7, AC008443.4, AC008443.9, TRIM41, MIR4638, RACK1, SNORD95, ENSG00000233937,
TRIM52, ENSG00000248275, HUS1B, EXOC2, ENSG00000271727, AL357054.4, AL357054.3, ENSG00000287293, FOXC1, GMDS, GMDS-DT, AL359852.2, LINC01600, LINC02521, WRNIP1, SERPINB1, ENSG00000230438, SERPINB9, SERPINB6, LINC01011, RIPK1, ENSG00000272277, BPHL, TUBB2A, PSMG4,
SLC22A23, ENSG00000270504, AL138831.2, ENSG00000288904, PRP4K, AL138831.1, FAM217A, TEX56P, ECI2, ECI2-DT, AL136309.4, CDYL, RPP40, LYRM4-AS1, PPP1R3G, FARS2, LYRM4, NRN1, AL136361.1, ENSG00000288860, AL139095.5, SSR1, DSP-AS1, SNRNP48, BMP6,
TXNDC5, EEF1E1, LOC105374910, ENSG00000265818, SLC35B3, ENSG00000285219, TFAP2A-AS2, AL358777.1, PAK1IP1, C6orf52, TMEM14C, MAK, ELOVL2, ELOVL2-AS1, SMIM13, ERVFRD-1, TMEM170B, HIVEP1, PHACTR1, LOC100130357, ENSG00000145979, ENSG00000289257, SIRT5, NOL7, ENSG00000261071,
MCUR1, RNF182, ENSG00000285639, AL353152.2, ENSG00000234261, JARID2, JARID2-AS1, DTNBP1, MYLIP, GMPR, ATXN1, FAM8A1, ENSG00000286885, NUP153, ENSG00000272269, KIF13A, DEK, LNC-LBCS, MBOAT1, E2F3, HDGFL1, ALDH5A1, GMNN, RIPOR2, CARMIL1
